MGI Mammalian Phenotype Level 4 2024
Organism: Mus musculus
Source: Enrichr
Each entry lists genes associated with a phenotype.

## Abnormal Mesangial Matrix Morphology MP:0011338
Genes: Col18a1, Smad3, Ncf2, Clu, Ager, Mir192, Pja2

## Abnormal Metallophilic Macrophage Morphology MP:0008241
Genes: Dock11, Ighm, Aire, Bcl3, Tnf, Nfkb2, Nkx2-3

## Abnormal Metencephalon Morphology MP:0000847
Genes: Gmfb, Vangl2, Kat2a, Hand1, Gbx2, Ebf1, Otx2, Wnt1

## Abnormal Midbrain-Hindbrain Boundary Morphology MP:0012132
Genes: Porcn, Casp9, Gbx2, Lrp6, Otx2, Mid1, Gli3, Pax2

## Abnormal Milk Ejection MP:0003838
Genes: Ptprf, Rb1, Gja1, Oxtr, Oxt, Kalrn

## Abnormal Mitochondrial Matrix Morphology MP:0011637
Genes: Acad8, Cluh, Atp5if1, Chchd10, Immt, Npc1, Chchd2, Slc8a1

## Abnormal Mitotic Spindle Assembly Checkpoint MP:0009762
Genes: Lmna, Kif18a, Bub1b, Wdr62, Mad1l1, Bub1, Mad2l1

## Abnormal Mitral Valve Cusp Morphology MP:0010614
Genes: Tns1, Adam17, Nf1, Dchs1, Nfatc1, Fbn1

## Abnormal Molar Root Morphology MP:0030494
Genes: Eda, Postn, Pou1f1, Ostm1, Wnt10a, Ibsp, Notum, Edar

## Abnormal Monocyte Differentiation MP:0008112
Genes: Inpp5d, THUMPD3-AS1, Hhex, Gfi1, Abcg1, Tet2, Senp1, Sh2b3

## Abnormal Monocyte Morphology MP:0002620
Genes: Ccr2, CCL13, Csf3r, Lgals3, Spi1, Ccl7, Gfi1

## Abnormal Mononuclear Cell Morphology MP:0008247
Genes: Clec1b, Itga4, Tcim, Il2rb, Nkg7, Mertk, Fads1

## Abnormal Mounting Behavior MP:0031629
Genes: Chrm2, Dmrta1, Fos, Oprm1, Esr2, Cyp19a1

## Abnormal Muscle Precursor Cell Migration MP:0003090
Genes: Cxcr4, Six1, Gab1, Met, Lbx1, Myf5, Pax3

## Abnormal Muscle Relaxation MP:0004036
Genes: Kcnj11, Tnnt1, Mtmr14, Atp2a3, Hmox2, Nos1, Mylk

## Abnormal Myoblast Differentiation MP:0011808
Genes: Prmt7, Dusp1, Kmt2a, Myog, Sox15, Dll1, Mymk, Mapk14

## Abnormal Myocardial Fiber Currents MP:0020345
Genes: Kcne4, Abcc9, Kcne5, Xirp2, Hrc, Xirp1

## Abnormal Myocardial Fiber Mitochondrial Morphology MP:0014343
Genes: Cmtm3, Pptc7, Aars1, Ppargc1b, Pnpla2, Dnm1l

## Abnormal Nasal Pit Morphology MP:0006306
Genes: Shh, Dlx5, Esrp1, Chd7, Hesx1, Wdr11, Tfap2a

## Abnormal Nasal Placode Morphology MP:0006292
Genes: Hhex, Foxg1, Rdh10, Chd7, Hesx1, Ptch1, Hes1, Gli3

## Abnormal Negative T Cell Selection MP:0004918
Genes: Ptpn2, Tnfrsf11a, CCL21, Lcp2, Themis, Tnfsf10, Vav1

## Abnormal Nephron Morphology MP:0003881
Genes: Foxd1, Tk1, Bdkrb2, Six2, Uox, Tlr4, Lgr4

## Abnormal Neural Crest Cell Morphology MP:0009845
Genes: Hhat, Gbx2, Fgfr1, Nf1, Ptk7, Rtel1

## Abnormal Neural Fold Morphology MP:0011256
Genes: Tmem67, Luzp1, Fgfr1, Gatad2a, Cripto, Plpp3, Rad9a, Mixl1

## Abnormal Neurohypophysis Morphology MP:0004164
Genes: Arnt2, Prop1, Tcf7l2, Otp, Pou3f2, Chtop, Psph

## Abnormal Neuron Apoptosis MP:0003202
Genes: Magoh, Med1, Ngfr, F2r, Bdnf, Casp2, Ascl1

## Abnormal Neurotransmitter Uptake MP:0003444
Genes: Eef1a2, Slc17a7, Park7, Slc17a8, Slc6a1, Slc18a2, Slc6a3, Slc6a4

## Abnormal Nucleus Pulposus Morphology MP:0006392
Genes: KIAA1217, Norad, Enpp1, Npr3, Qrfpr, T

## Abnormal Odontoid Process Morphology MP:0004659
Genes: Tbx15, Hoxd3, Mtf2, Pcgf2, Hoxd4, T, Nkx3-2

## Abnormal Olfactory Bulb Glomerular Layer Morphology MP:0009948
Genes: Zeb1, Hcn4, Ccdc88a, Kirrel2, Kirrel3, Pink1, Tbr1, Rora

## Abnormal Olfactory Bulb Layer Morphology MP:0009946
Genes: Zeb1, Apc2, Kifbp, Igf1, Plxnb2, Rora

## Abnormal Olfactory Bulb Mitral Cell Layer Morphology MP:0009951
Genes: Zeb1, Ccdc88a, Apc2, Pten, Igf1, Plxnb2, Tbr1, Rora

## Abnormal Olfactory Cortex Morphology MP:0005267
Genes: Reln, Sox1, Gm2a, Nr2e1, Atp1a2, Tbr1

## Abnormal Olfactory Epithelium Cilium Morphology MP:0011281
Genes: Bbs2, Bbs1, Ttc8, Cetn2, Chd7, Gfy, Wdr11, Bbs4

## Abnormal Olfactory Tract Morphology MP:0005237
Genes: Pou3f1, Crtac1, Tbr1, Sema7a, Map3k12, Robo1, Gli3, Robo2

## Abnormal Optic Fissure Closure MP:0012535
Genes: Kdm2b, Mitf, Pitx2, Arhgap35, Pax2, Tfap2a

## Abnormal Optic Tract Morphology MP:0004267
Genes: Cacnb3, Ephb1, Mapk8ip3, Ephb2, Pax2, Slc17a5

## Abnormal Oropharynx Morphology MP:0002252
Genes: Twsg1, Pgap1, Arb2a, Lamb3, Chrd, Nkx2-3

## Abnormal Osteocyte Lacuna Morphology MP:0030484
Genes: Col1a1, Fndc5, Csf1, Dmp1, Dspp, Phex

## Abnormal Osteocyte Morphology MP:0008753
Genes: Csf1r, Col1a1, Fndc5, Gnptab, Naca, Csf1, Dmp1, Lrp4

